# mouth hook

Organism: Drosophila melanogaster
Source: Alliance of Genome Resources curated wild-type expression

A moveable chitinous structures at the anterior tip of the cephalopharyngeal skeleton of the larva. There is a bilateral pair of these, with one on either side of the atrium. Each mouth hook has three processes: a hooked oral process extending anteriorly, a ventral process, and a dorsal process extending dorso-posteriorly to the median tooth. The mouth hooks develop from the maxillary segment.

Genes expressed here (4):
- esg (escargot): (larval stage, in situ reporter) PMID:8725239
- Fkbp12 (FK506-binding protein 12kD): (embryonic stage 17, immunohistochemistry) PMID:30637096
- per (period): (larval stage, in situ reporter) PMID:9254686
- Thor (thor): (larval stage, in situ reporter) PMID:8725239

Identifier: FBbt:00001846
Parent terms: is a cuticular specialization; part of cephalopharyngeal skeleton
